Set: abnormal mammary gland epithelium physiology
Species: Mus musculus (genes given as human orthologs)
Database: Harmonizome dataset MPO Gene-Phenotype Associations
Description: any functional anomaly of the mammary gland epithelium which is normally enveloped by a basement membrane, embedded into fatty connective tissue stroma, and organized as a bilayer, with an inner luminal layer of secretory epithelial cells, and an outer basal layer; each cell layer expresses specific molecular markers; luminal epithelial cells are characterized by the expression of the receptors for systemic hormones, i.e. estrogens, progesterone and prolactin, whereas basal cells (aka myoepithelial cells) express smooth muscle contractile proteins; in functionally differentiated mammary gland, during lactation, luminal cells produce milk, whereas myoepithelial cells are contractile and serve for milk expulsion (Mammalian Phenotype Ontology, MP_0010172)
Link: http://www.informatics.jax.org/searches/Phat.cgi?id=MP:0010172
Set type: phenotype
Association: gene-phenotype associations from phenotyping studies of knockout mice
Measurement: association by various assays depending on phenotype

Genes (8):
- PYGO2 (pygopus family PHD finger 2)
- KDM4B (lysine demethylase 4B)
- CEBPD (CCAAT enhancer binding protein delta)
- ROBO1 (roundabout guidance receptor 1)
- DDR1 (discoidin domain receptor tyrosine kinase 1)
- STAT6 (signal transducer and activator of transcription 6)
- BRCA1 (BRCA1 DNA repair associated)
- PGR (progesterone receptor)
